Organism: Mus musculus
Source: Gene Ontology annotations
Aspect: cellular component
Evidence codes: IEA electronic annotation; TAS traceable author statement

Genes annotated directly (1):
- Col20a1: part of, TAS PMID:21421911; IEA

GO term: collagen type XX trimer
A collagen homotrimer of alpha1(XX) chains.
Identifier: GO:1990319
Parent terms: is a FACIT collagen trimer
